Gene set: rplp0
Organism: Homo sapiens
Source: Harmonizome dataset GeneRIF Biological Term Annotations
Set type: biological term
Association: gene-biological term associations from literature-supported statements describing functions of genes
Measurement: association by literature curation
ribosomal protein, large, P0. Ribosomes, the organelles that catalyze protein synthesis, consist of a small 40S subunit and a large 60S subunit. Together these subunits are composed of 4 RNA species and approximately 80 structurally distinct proteins. This gene encodes a ribosomal protein that is a component of the 60S subunit. The protein, which is the functional equivalent of the E. coli L10 ribosomal protein, belongs to the L10P family of ribosomal proteins. It is a neutral phosphoprotein with a C-terminal end that is nearly identical to the C-terminal ends of the acidic ribosomal phosphoproteins P1 and P2. The P0 protein can interact with P1 and P2 to form a pentameric complex consisting of P1 and P2 dimers, and a P0 monomer. The protein is located in the cytoplasm. Transcript variants derived from alternative splicing exist; they encode the same protein. As is typical for genes encoding ribosomal proteins, there are multiple processed pseudogenes of this gene dispersed through the genome. [provided by RefSeq, Jul 2008] (NCBI Entrez Gene Database, 6175)

Genes (4):
RPLP0, PUM1, RPL4, HSP90AB1
